Organism: Mus musculus
Source: miEAA, miRWalk GO mature

microRNAs (6):
- mmu-miR-136-5p
- mmu-miR-30e-5p
- mmu-miR-324-3p
- mmu-miR-340-5p
- mmu-miR-758-3p
- mmu-miR-7b-5p

microRNA set: GO0097119 postsynaptic density protein 95 clustering
